PMC1856251__F3
Homo sapiens, Harmonizome dataset PFOCR Pathway Figure Associations 2023

Molecular characterisation of non-absorptive and absorptive enterocytes in human small intestine (Pathway Figure Optical Character Recognition, )

Study: PMC1856251
Link: https://pfocr.wikipathways.org/figures/PMC1856251__F3.html
Set type: pathway

Genes (54):
MPEG1, PTTG1, CDK6, CDC14B, CDKN2A, E2F2, BUB1, HDAC3, HDAC6, CCNH, MCM2, CDC25C, UBE2F, TGFB1, E2F6, CCND2, GSK3B, E2F5, MDM2, CDAN1, BUB3, CCNA1, PTTG2, CCNB3, MYT1,
HDAC4, APC, ATM, E2F1, CDC20, PLK1, CCNB2, SKP2, CCNA2, MCM4, HDAC2, CCNE2, CDC7, CDK4, CDC6, E2F4, ATR, CCNB1, TP53, PCNA, EP300, CDC25A, CDC14A, MCM6, MAD2L2,
CDK2, CHEK2, RB1, MET
